# PD181046

Organism: Homo sapiens
Source: Probes & Drugs

Targets (5):
- S1PR1 (sphingosine-1-phosphate receptor 1): cellular pActivity 8.54
- S1PR2 (sphingosine-1-phosphate receptor 2): cellular pActivity 7.06
- S1PR3 (sphingosine-1-phosphate receptor 3): cellular pActivity 8.44
- S1PR4 (sphingosine-1-phosphate receptor 4): cellular pActivity 6.85
- S1PR5 (sphingosine-1-phosphate receptor 5): cellular pActivity 7.89
